# Biotinidase Deficiency

Organism: Homo sapiens
Source: SMPDB, Enrichment Map gene sets

Genes (4):
- ACACB (acetyl-CoA carboxylase beta)
- BTD (biotinidase)
- HLCS (holocarboxylase synthetase)
- SPCS1 (signal peptidase complex subunit 1)

Identifier: SMP0000174
